Gene list: orthologs
Species: Homo sapiens
Database: Harmonizome dataset GeneRIF Biological Term Annotations
Set type: biological term
Association: gene-biological term associations from literature-supported statements describing functions of genes
Measurement: association by literature curation

Genes (60):
- TIPIN (TIMELESS interacting protein)
- SPNS1 (SPNS lysolipid transporter 1, lysophospholipid)
- GART (phosphoribosylglycinamide formyltransferase, phosphoribosylglycinamide synthetase, phosphoribosylaminoimidazole synthetase)
- SUN1 (Sad1 and UNC84 domain containing 1)
- TMEM185A (transmembrane protein 185A)
- NPHS1 (NPHS1 adhesion molecule, nephrin)
- CBX5 (chromobox 5)
- CBX7 (chromobox 7)
- AADAT (aminoadipate aminotransferase)
- MIR466 (microRNA 466)
- SMG5 (SMG5 nonsense mediated mRNA decay factor)
- GJD4 (gap junction protein delta 4)
- APOD (apolipoprotein D)
- SMG7 (SMG7 nonsense mediated mRNA decay factor)
- UPF1 (UPF1 RNA helicase and ATPase)
- CBX3 (chromobox 3)
- SMIM3 (small integral membrane protein 3)
- TMEM185B (transmembrane protein 185B)
- GJD3 (gap junction protein delta 3)
- ABCG4 (ATP binding cassette subfamily G member 4)
- TRPA1 (transient receptor potential cation channel subfamily A member 1)
- NOM1 (nucleolar protein with MIF4G domain 1)
- EIF4A3 (eukaryotic translation initiation factor 4A3)
- GPR33 (G protein-coupled receptor 33)
- SPRY4 (sprouty RTK signaling antagonist 4)
- PSMD4 (proteasome 26S subunit ubiquitin receptor, non-ATPase 4)
- CBX1 (chromobox 1)
- SERF1A (small EDRK-rich factor 1A)
- ADARB1 (adenosine deaminase RNA specific B1)
- STKLD1 (serine/threonine kinase like domain containing 1)
- ADGRA1 (adhesion G protein-coupled receptor A1)
- S100A7 (S100 calcium binding protein A7)
- CEBPB (CCAAT enhancer binding protein beta)
- DPP6 (dipeptidyl peptidase like 6)
- TP53 (tumor protein p53)
- EPG5 (ectopic P-granules 5 autophagy tethering factor)
- DEFB4A (defensin beta 4A)
- SLX4 (SLX4 structure-specific endonuclease subunit)
- DEFB103B (defensin beta 103B)
- FXN (frataxin)
- SERF2 (small EDRK-rich factor 2)
- ETV2 (ETS variant transcription factor 2)
- LACRT (lacritin)
- ANKRD2 (ankyrin repeat domain 2)
- ZFP57 (ZFP57 zinc finger protein)
- TFRC (transferrin receptor)
- FFAR2 (free fatty acid receptor 2)
- SLC3A2 (solute carrier family 3 member 2)
- PMEL (premelanosome protein)
- SLC28A2 (solute carrier family 28 member 2)
- CXADR (CXADR cell adhesion molecule)
- TIMELESS (timeless circadian regulator)
- AHI1 (Abelson helper integration site 1)
- FFAR3 (free fatty acid receptor 3)
- CEBPA (CCAAT enhancer binding protein alpha)
- CAMP (cathelicidin antimicrobial peptide)
- DNAJC2 (DnaJ heat shock protein family (Hsp40) member C2)
- ACTR6 (actin related protein 6)
- INO80 (INO80 complex ATPase subunit)
- DERL2 (derlin 2)
